# succinic semialdehyde dehydrogenase deficiency

Organism: Homo sapiens
Source: GenCC gene-disease validity submissions

Genes (1):
- ALDH5A1 (aldehyde dehydrogenase 5 family member A1): definitive (autosomal recessive, ClinGen) PMID:9683595 PMID:14635103; strong (autosomal recessive, Labcorp Genetics (formerly Invitae)) PMID:11544478 PMID:14635103; supportive (autosomal recessive, Orphanet) PMID:20301374; definitive (autosomal recessive, G2P) PMID:9683595 PMID:14635103; 1 more

Identifier: MONDO:0010083
